GOMF_GUANYL_NUCLEOTIDE_EXCHANGE_FACTOR_ACTIVATOR_ACTIVITY
Mus musculus, MSigDB 2026.2.Mm, GO molecular function

guanyl nucleotide exchange factor activator activity

Exact source: GO:0160124

Members (8):
Atp6ap1, Atp6v0c, Atp6v0d1, Atp6v1a, Atp6v1d, Atp6v1e1, Dock2, Elmo1
